Obox1 (oocyte specific homeobox 1)
Mus musculus, TransmiR v3, ChIP-seq

Level 1: binding at a predicted promoter (2):
mmu-mir-101c mmu-mir-6236
